Organism: Saccharomyces cerevisiae
Source: YeastEnrichr library GO Biological Process 2018
Set type: genes annotated to a Gene Ontology biological process

Genes (34):
YBP2, BIR1, RRD1, CNM67, UBC9, CIN8, CDC48, CIK1, CBF2, SPC97, YHS7, SLK19, TVP38, SPC98, RRD2, FIN1, NUF2, CLB1, NPL4, SHE1, MIF2, CDC28, TUB4, NDC1, JNM1,
KIP1, KIP3, BIK1, IPL1, SPC72, BCP1, SPC110, STU2, ASE1

Gene set: mitotic spindle organization (GO:0007052)
